# Dandy-Walker complex

Organism: Homo sapiens
Source: Enrichr library Rare Diseases GeneRIF ARCHS4 Predictions
Set type: genes associated with a disease
Resource: https://www.ncbi.nlm.nih.gov/gene/about-generif

Genes (200):
ABL1, AC090094.1, ACLY, ACTN1, ACTN4, ADAM9, ADAMTS7, AFAP1, AJUBA, AMOTL1, ANKRD52, ANLN, AP3D1, APP, ARHGAP11A, ASCC3, BCAR1, CALR, CALU, CANX, CARM1, CAVIN1, CCND1, CD151, CD276,
CDC42BPB, CHD4, CHPF, CHST3, CKAP4, CKAP5, CLIC4, CNOT12, COL12A1, COL4A2, COL5A1, COL5A2, COL6A1, CRIM1, CTB-50L17.10, CTNNA1, CTNNB1, DAG1, DAPK3, DDB1, DEPDC1, DOCK1, DYNC1H1, ECT2, EHD2,
EIF3A, EIF3B, EIF4G1, EPHA2, EPHB4, ETF1, EVC, EXT1, FAT1, FBXL19, FERMT2, FGFR1, FKBP10, FLNB, FN1, FOXM1, FRMD6, FSCN1, FSTL1, FUBP3, G3BP1, GALNT2, GANAB, GCN1, GNG12,
GPC1, GPR107, GPR176, GPX8, GTF3C1, HDGF, HDLBP, HNRNPL, HUWE1, ICMT, INCENP, IPO5, IPO7, IQGAP3, IRS1, ITGB1, ITGB5, JPT2, KHSRP, KIF20A, KIF23, KIF4A, KIFC1, KIRREL1, KPNB1,
LAMB1, LAMB2, LAMC1, LARP1, LMNA, LMNB2, LOXL2, LRRC59, MARVELD1, MFGE8, MLEC, MMP14, MRC2, MYH10, MYH9, MYO1B, MYO1C, MYOF, NACC1, NDST1, NFATC4, NFE2L1, NIBAN2, NONO, NOTCH2,
NT5DC2, NT5E, NUP205, NXN, OSMR, P3H3, PARVA, PDIA4, PIP5K1A, PKM, PLCB3, PLOD1, PLXNA1, PRC1, PRKDC, PRPF8, PTBP1, PTK7, PTPN11, PTPN14, PTPRK, PVR, PXDN, RAB11FIP5, RAD23B,
RAI14, RCN1, RRAS2, RRBP1, SCARF2, SEC61A1, SELENON, SEPTIN10, SEPTIN2, SERPINH1, SH3BP4, SH3PXD2B, SHB, SHC1, SLC12A4, SLC38A2, SLC39A7, SLC4A2, SLC7A1, SNX33, SSRP1, SURF4, SYDE1, TBC1D16, TEAD1,
TEAD2, TEAD3, TENM3, TIMP2, TNFRSF12A, TNPO1, TPM4, TPX2, TRAM2, TRIM28, TRIO, TTYH3, TUBB6, U2AF2, UBA1, UBE3C, VASN, VCL, VCP, WWC2, XPO1, YAP1, YES1, ZC3H7B, ZDHHC5
